Set: Choreoathetoid movements
Species: Homo sapiens
Database: Enrichr library DisGeNET
Set type: genes associated with a disease
Resource: https://www.disgenet.org

Genes (45):
ST3GAL5 GCDH GUF1 FTL SLC2A1 DLAT XPR1 POLG DDC GCH1 PNPT1 SUOX ERCC2 ARX MICOS13 HSPD1 MECP2 ATN1 DCAF17 ATM NUP62 XPA KCNQ2 NADK2 ERCC6
PIGN QDPR ATP1A3 PANK2 ELP2 PLP1 FRRS1L HSD17B10 ATP1A2 HPRT1 NKX2-1 PTS SCN2A KCNQ3 SPR OPA3 PDHA1 SCN8A GJC2 PRRT2
